Organism: Drosophila melanogaster
Source: Alliance of Genome Resources curated wild-type expression

Genes expressed here (5):
- amon (amontillado): (third instar larval stage, immunohistochemistry) PMID:19559693
- Burs (Bursicon): (wandering third instar larval stage, in situ reporter) PMID:34085637
- gce (germ cell-expressed bHLH-PAS): (wandering third instar larval stage, in situ reporter) PMID:28522854
- l(2)Mai179: (larval stage, in situ reporter) PMID:11223816
- Met (Methoprene-tolerant): (wandering third instar larval stage, in situ reporter) PMID:28522854

Structure: larval corpus allatum innervating neuron CA-LP 2
Larval neurosecretory neuron whose soma is located in the cortex of the lateral protocerebrum, lateral to CA-LP 1, and whose axon projects to the corpus allatum (Siegmund and Korge, 2001). Its axon follows an anterior path towards the mushroom body, then one branch joins the nervus corporis cardiaci and a smaller branch extends towards the midline (Siegmund and Korge, 2001). The main branch projects to the corpus allatum, where it has its peptide release sites (Siegmund and Korge, 2001; Huckesfeld et al., 2021). It expresses Diuretic hormone 31 (Dh31) (Kurogi et al., 2023). There are two of these cells per hemisphere (Siegmund and Korge, 2001).
Identifier: FBbt:00007462
Synonyms: CA-LP 2; larval corpus allatum innervating neurosecretory neuron of the lateral protocerebrum 2
Parent terms: is a embryonic/larval corpus allatum innervating neuron; is a Dh31 neuron; is a larval neurosecretory cell of pars lateralis
